Relations of Homo sapiens TP53RK in curated interaction databases, through Pathway Commons

TP53RK interacts with AARSD1 (BioGRID) [PMID 22863883]; ACTR2 (BioGRID) [PMID 22863883]; ACTR3 (BioGRID) [PMID 22863883]; ANO4 (BioGRID) [PMID 33961781]; ARPP19 (BioGRID) [PMID 26344197]; CALCOCO2 (IntAct/BioGRID/HPRD) [PMID 16189514, 25416956, 30886144, 31515488]; CALU (BioGRID) [PMID 22863883]; CCNDBP1 (IntAct) [PMID 31515488]; CFTR (IntAct) [PMID 36012204]; CHN2 (IntAct/BioGRID) [PMID 25814554]; CLK1 (BioGRID) [PMID 26167880]; CLTB (IntAct/BioGRID) [PMID 32707033]; CNPY3 (BioGRID) [PMID 35831314]; COMMD10 (IntAct/BioGRID) [PMID 28514442, 33961781]; COMMD4 (BioGRID) [PMID 26186194]; CPSF6 (BioGRID) [PMID 33961781]; CTH (BioGRID) [PMID 26344197]; CYTH4 (BioGRID) [PMID 33961781]; DCTN1 (IntAct/BioGRID) [PMID 23414517]; DDX54 (IntAct/BioGRID) [PMID 32707033]; DPP9 (BioGRID) [PMID 22863883]; EEF2K (BioGRID) [PMID 22863883]; EFL1 (BioGRID) [PMID 22863883]; ELAVL1 (BioGRID) [PMID 19322201]; GLRX3 (BioGRID) [PMID 26344197].
TP53RK interacts with GON7 (IntAct/BioGRID) [PMID 22912744, 23455922, 26186194, 28514442, 31481669, 32707033 and 1 more]; GORASP2 (IntAct/BioGRID) [PMID 32296183]; HNF4A (BIND) [PMID 14988562]; HSP90AA1 (BioGRID) [PMID 22939624]; HSP90AB1 (IntAct) [PMID 22939624]; HSPA8 (BioGRID) [PMID 32687490]; INS (BioGRID) [PMID 32457219]; KIFBP (BioGRID) [PMID 22863883]; LAGE3 (IntAct/BioGRID) [PMID 22912744, 23455922, 31481669, 32707033, 33961781]; LRRC2 (IntAct/BioGRID) [PMID 23414517]; LURAP1L (BioGRID) [PMID 26186194]; MAPK1IP1L (IntAct/BioGRID) [PMID 32707033]; MBIP (IntAct/BioGRID) [PMID 26186194, 28514442, 33961781]; MCC (IntAct) [PMID 17353931]; MDM2 (BioGRID) [PMID 24124579]; MEOX1 (BioGRID) [PMID 26186194]; METTL1 (BioGRID) [PMID 22863883]; MTMR10 (BioGRID) [PMID 27432908]; MTUS2 (IntAct/BioGRID) [PMID 25416956, 31515488]; MYC (BioGRID) [PMID 29467282]; NELL1 (IntAct/BioGRID) [PMID 28514442, 33961781]; NIF3L1 (BioGRID) [PMID 22863883]; NR2C2 (BioGRID) [PMID 30463901]; NSUN2 (BioGRID) [PMID 22863883]; NUP43 (IntAct/BioGRID) [PMID 23455922, 26186194, 28514442, 33961781].
TP53RK interacts with NUP50 (BioGRID) [PMID 35831314]; OGT (BioGRID) [PMID 35831314]; OSGEP (IntAct/BioGRID) [PMID 22863883, 22912744, 23414517, 23455922, 26186194, 28514442 and 3 more]; PAGR1 (BioGRID) [PMID 33961781]; PANK4 (BioGRID) [PMID 22863883]; PATJ (IntAct/BioGRID) [PMID 23455922]; PLEKHA4 (BioGRID) [PMID 31091453]; PLPPR2 (IntAct/BioGRID) [PMID 28514442]; POGLUT1 (BioGRID) [PMID 35831314]; POLDIP3 (IntAct/BioGRID) [PMID 32707033]; POP7 (BioGRID) [PMID 33961781]; PRAME (BioGRID) [PMID 22912744]; PRKAB2 (IntAct/BioGRID) [PMID 32707033]; PRKACB (BioGRID) [PMID 22863883]; PRPS1 (BioGRID) [PMID 26344197]; PTGES3L-AARSD1 (BioGRID) [PMID 22863883]; PTK2 (BioGRID) [PMID 35831314]; RANGAP1 (BioGRID) [PMID 22863883]; RPRD1B (BioGRID) [PMID 22863883]; SAE1 (BioGRID) [PMID 22863883]; SH3GL1 (BioGRID) [PMID 22863883]; SMS (IntAct/BioGRID) [PMID 23455922]; STX19 (BioGRID) [PMID 26186194]; SYNE1 (IntAct/BioGRID) [PMID 23414517]; SYNE2 (BioGRID) [PMID 23414517].
TP53RK interacts with THG1L (BioGRID) [PMID 22863883]; TIPARP (BioGRID) [PMID 35439318]; TOM1L1 (BioGRID) [PMID 22863883]; TP53 (BioGRID/HPRD) [PMID 11546806, 12659830, 31110156]; TP53BP1 (IntAct/BioGRID) [PMID 32707033]; TPD52L2 (BioGRID) [PMID 22863883]; TPRKB (IntAct/BioGRID/HPRD) [PMID 12659830, 16189514, 22863883, 22912744, 22939629, 23414517 and 9 more]; TRIM28 (BioGRID) [PMID 29955894]; TRIM67 (BioGRID) [PMID 36215168]; UBA5 (IntAct/BioGRID) [PMID 28514442, 33961781]; UFM1 (BioGRID) [PMID 22863883]; VARS1 (BioGRID) [PMID 26344197]; WDR4 (BioGRID) [PMID 26344197]; ZRANB1 (BioGRID) [PMID 35944360].
TP53RK is affected by divalent metal cation (IntAct) [PMID 14681455, 27903914, 31481669, 33547416, 34614169].
TP53RK is in a complex with GON7 (IntAct) [PMID 14681455, 27903914, 31481669, 33547416, 34614169]; LAGE3 (IntAct/CORUM) [PMID 14681455, 22912744, 27903914, 31481669, 33547416, 34614169]; OSGEP (IntAct/CORUM) [PMID 14681455, 22912744, 27903914, 31481669, 33547416, 34614169]; TPRKB (IntAct/CORUM) [PMID 14681455, 22912744, 27903914, 31481669, 33547416, 34614169].